ZNF280A (zinc finger protein 280A)
Homo sapiens, ChEA3 tissue library, breast

Content: genes co-expressed with the factor in samples of this tissue

Co-expressed genes (300):
AC126365.1, IGHVII-44-2, RP11-536P16.4, CTD-2015B23.2, NAA11, COX7B2, ABCB10P4, DPRX, LVRN, RNASEH1P1, RP1-97D16.1, RAG1, DPPA2, HPRT1P1, NBEAP1, RP11-420O16.2, CCNB3, IGHVIII-38-1, HSP90B1, GTSF1, UGT1A10, FBXO3, PDIA3, RP11-32B5.2, ABCB10P3,
RP11-697E23.1, IGHV3-42, CD44, RP11-467L19.6, RP11-244B22.7, SOHLH2, DDX53, MAGEA9, UPK1B, PRKRA, OR7E156P, PPP4R3C, AC087499.7, SQSTM1P1, SUMO1P1, OSTN, IGHV7-40, SPANXD, OR8G5, RP11-124G5.1, HOMER2P1, AC087499.9, GDA, COPB1, CWC22,
APIP, RP11-703I16.2, ZNF132, FRG1FP, NIPA1, DUXAP8, PDHX, RP11-529J17.5, TRIM44, CAPRIN1, OLR1, CNTN5, RP11-443P15.2, DDIAS, DDX43P1, RP1-273G13.2, BUB1B, BMAL2, ACTL6A, CDKL2, SDHD, LIN28B, ATP5F1C, DSCC1, GNA13,
OR2C3, ARB2BP, DDIT4L, STRN, OR51B5, EHF, CYCSP6, RP11-114H23.3, HSPD1, TRAM1L1, UCHL1, DLG1, COCH, RP11-218E15.1, ATP13A3, PPP1CC, NCKAP1, AL109923.1, RP11-483E23.3, ZNF614, CNOT11, BMI1P1, CXorf51B, RPL32P31, ARHGAP11A,
CTDSPL2, RP11-44N17.1, AC015922.5, PIH1D2, CTD-2542C24.3, CCNE1, AC005336.4, CHORDC1, RP11-164C12.1, FASTKD3, CXADRP2, PSMA1, OIP5, RADX, OR2M1P, CDH18, MED21, CAT, NUSAP1, GLRX3, GIPC2, ARL6, SUCLA2, PTPN20CP, MAGEA4,
OR8G3, MEMO1, RP11-810K23.9, RP11-172F4.2, IGHV3-36, ITCH, TRIM49, RP5-850E9.3, CNOT6LP1, ACAP2, COG6, BLOC1S5-TXNDC5, SNX18P14, FAABTP, ARCN1, CALB1, RP11-30H9.1, TAF2, HAUS2, STEAP1B, RP11-603B24.1, PTGES3, RP11-536P16.8, KIF18A, TMEM52B,
RP11-46H11.2, RP11-12N13.1, IGHV1-45, RP11-536P16.3, USP32P3, ZNF8-ERVK3-1, PCBP2P3, BMS1P13, TPX2, FXR1, C5orf34, SLC66A1LP, IPO8, OPA1, MLF1, NEK2, RFC4, KNSTRN, FAR1, AC084219.2, CYRIB, SUDS3, GFAP, DNM1L, RP11-288C17.1,
NDUFAF7, NHLRC1, SPAST, CEBPZ, MFN1, MAB21L1, SUMO2P6, ZNF544, UBE3A, PPFIBP1, FAM220A, PRKD3, CEP112, PPP2R1B, DCUN1D1, AC064850.4, PIK3CB, CCNC, ZNF329, PRIM2, GEMIN8P4, PLS1, KBTBD11, GDI2, LCE3C,
HOXD13, PAX6, CKAP5, AL022067.1, LRPPRC, TTK, KDM1B, RPSAP7, NLRP2, NAA50, DEK, MYH13, PCDHB6, NUP160, LMO7DN, PADI3, KIF3B, MRS2, RAD21, FRG1CP, NET1, BTF3L4P2, CD59, AADACP1, OSBPL11,
CDK1, RP11-415I12.2, KDM1A, OVCH1, MAGEA9B, KDELR2, CEP70, DNAH8, NUP35, NAP1L2, FBXL21P, KLHDC1, TBC1D31, RP11-64D22.5, FPGT, ABCB10P1, AP3S1, UGT1A6, TMED2, ATP5MC1P5, CUL5, EFR3A, DNA2, WDR76, NIPA2,
MAPRE1, PRPSAP2, MTNAP1, GFM2, FANCD2OS, KRT8P14, CT45A10, NEIL3, CH17-125A10.1, ZNF584, XXBAC-BCX105G6.12, GMPS, NOTO, CEBPZOS, BORA, HLTF, TCF3P1, ZDBF2, DENR, E2F8, IPMK, RP11-365P13.6, MRPL13, CBX3P4, RP11-460N20.4,
CCDC77, RFC3, RP11-302B13.1, GPATCH11, HSPA5, SINHCAF, SEC22A, KIF11, APOO, DCLRE1C, DHX57, SNX25P1, FYTTD1, SMIM13, DLAT, MRPL49P2, CDIN1, GART, AQR, RP11-331O9.2, DMBX1, GPR158, ZDHHC13, CAMSAP2, PSMA6
